Organism: Mus musculus
Source: Enrichr library MGI Mammalian Phenotype 2017
Set type: genes associated with a phenotype

Genes (9):
- Myf5 (myogenic factor 5)
- Nrarp (Notch-regulated ankyrin repeat protein)
- Bmal1 (basic helix-loop-helix ARNT like 1)
- Dmrt2 (doublesex and mab-3 related transcription factor 2)
- Ndc1 (NDC1 transmembrane nucleoporin)
- Axin1 (axin 1)
- T (brachyury, T-box transcription factor T)
- Bmp4 (bone morphogenetic protein 4)
- Flnb (filamin, beta)

Set: MP:0004623 thoracic vertebral fusion
